Gene set: PPARD-21283829-MYOFIBROBLAST-HUMAN
Species: Homo sapiens
Database: Harmonizome dataset ChEA Transcription Factor Binding Site Profiles
Study: PMID:21283829
Set type: transcription factor binding site profile
Association: gene-transcription factor binding site profile associations from low-throughput or high-throughput transcription factor functional studies
Measurement: association by data aggregation

Genes (3364):
MIR548I4 CHEK2 ZNF503-AS2 SEC11A MCTS1 IGSF11 SEMA3A LETMD1 FLNB RIPOR2 CFAP221 TTN SYT4 SLC52A3 MIR23B CREB1 TNFAIP1 NPAS2 CGREF1 BCOR NDST1 FBXO7 TPI1P2 RBM44 TRAPPC5
LANCL2 DACT1 TBL1XR1 MCTP2 PITRM1 HKDC1 MAF1 CYP2R1 FUNDC2P2 NTAQ1 EIF3D TRIM55 PRELID3B ENPP1 FAM3A PKDCC INTS1 PDE4D DIS3L2 TMEM123 FAM234A NFYB TNS3 UTP25 PKIA
NOL12 CMKLR1 TLR7 CHCHD5 FKBP8 SH2D3C ATXN7L2 WDR53 ANKRD36 PIK3CG LRMDA COXFA4 PSEN1 LZTS1 CCN1 RPLP0P2 ELAC2 KCNMB2 SLC8A1 MIR1537 ZNF827 SVIL CASP7 VWC2L VGLL4
PEX11A NOL6 KLF4 SLC25A28 MINDY2 SELENOI BLZF1 MICB DDOST ACADM IRGC SEMA7A EXT1 IL10RB RABGGTA POU4F1 ZP4 SH3GL3 ZNF521 IMP3 DHRS3 BNIP1 CAMTA1 ZCCHC14 MRPL12
PRORP QRSL1 SCN3A CDH10 GHITM PTH2R RBM17 GATD3 EIF2B3 GALNT18 NICN1 PSMD2 TRA2B MIRLET7A1 RWDD3 PIRT GNPDA2 ANKRD7 HPSE2 BDKRB1 LSM5 SCARF1 PTPRD TOP3B RHPN1-AS1
SPRY1 TMEM181 NEURL3 OR5AS1 MIR641 DENND3 ITPA PEX19 AIG1 H2BC17 TSHZ2 TENT5B RPS2P32 TRIM68 SSR2 FABP5 TM2D1 KLHL8 STX17 CREBBP SLC24A2 CDH19 BUB3 CYP26B1 FIG4
RALBP1 LOC100126784 RGS17 CXXC1 LAMA4 HHEX HERPUD2 HMBOX1 VSIR CTDSPL THY1 TBC1D24 H4C3 ST7-AS2 APOL5 SLC16A7 CNOT11 BASP1 SLC44A3 CASP2 KRTAP15-1 TMEM270 RAI2 APOL6 INHBA
SCAMP1 DTWD2 PTP4A2 FRRS1L ID3 NCOR2 LRRC8A ID1 LOC100128554 EXOC3L4 B3GALT2 IGLON5 EPB41 IFI27L2 MYH9 ZNF140 MPHOSPH9 SLFN13 CCDC34 BTBD19 SNCA FHIP2A TET3 UBE2N TBPL1
MIMS2 DCUN1D1 TDP1 PGC CEP41 FHOD3 IFNA14 STK17A HLX TGM6 C18orf63 CRABP2 PIM3 RPS10P7 ZEB1 CAPN2 TMEM242 CNN1 ADM LRIG3 BHLHA9 CALY DDX25 MRPL44 FMN1
GNL3 PARP12 METTL15 MGC15885 C10orf88 PUF60 LDLRAD3 MYOM2 PSCA ZSWIM8 TCF4 ZRANB3 ZNF32 MIR184 RBM33 C9orf153 NPAS4 MAL2 PSD3 INKA1 H4C4 MBP SERPINH1 ZNF235 SCGB1A1
TMX3 RHCG PMAIP1 PLS3 SORBS3 CRADD SEC23A BCCIP RPS24 MIR585 PDE9A CDK2AP1 EVA1C RCAN1 FLJ36000 AQP3 TEKT5 RPRM CHCHD2 GALT TALDO1 PSMB2 TMEM98 MRPS16 RAD23B
ZC3H15 DENND5B MCTS2 PARP6 B3GAT1 FGGY PNPLA1 CAPZA3 C9orf50 GRIP2 AK5 GLRX3 INPP5K LINC00173 ATP6AP1L LINC02870 SLC10A2 SCARB1 APLF SDAD1 C20orf96 MINPP1 FGFR1 GPR107 MYO1B
CDC123 MIR92B IGFBP7 OPRL1 LOC220729 WDR41 H4C8 MIR661 IRS2 ELOB C2orf42 BEST3 PTPRM ZNF835 ZNF697 CDC42EP1 SIRPA IRS1 CNTNAP5 GPR63 RMND1 DDIT4 PRUNE2 MAP7D1 MIR876
EIF5A2 NEDD4L TOX CAPRIN2 LSM10 CAPZA1 RTKN2 FHIT LOC652276 MRFAP1L1 CTBP2 RHEBL1 PDCD6 FASTKD3 ZNF708 SRRT HNF4G SUCLG2 MYADM VIPR2 CIB2 MUC13 CCND1 SLC13A3 HDGFL1
C2CD5 GBE1 S100A6 SLC67A2 STXBP2 SLC7A11 PDZRN4 ZNF18 TIMM22 ZFP36L2 IMPDH1 GPC1 IFNAR1 EFCAB9 TTL C9orf78 STK32B ST6GALNAC6 GGCX CFDP1 ACSM3 POP1 UFL1 MANEA DHX30
ACADVL EYA4 CALM2 MFSD11 UST LINC00113 NUDT16L1 C10orf105 GPAA1 RPS26P11 IGF2BP1 RDH14 TJP2 ATP8B2 SLC37A3 TFB2M SKINT1L MAPK8IP1 FBXO46 FILIP1 REG4 ANO3 GSTP1 NFIC ZNF444
IL20RB CCDC62 C8orf48 RHOBTB1 RAB19 MBD5 LRRC10 KIAA1614 POLK UBASH3B TOMM20 TUBB6 ABHD4 LINC00207 AKIRIN2 HSP90AB1 H4C6 STAU1 ECI2 SAMD3 PRMT2 ABCA13 PPM1B CAB39L DUSP10
SFT2D3 SLC4A3 MBD2 PRDX1 ROBO2 RPS27L RBMS2 TTC14 FAM13A TP53BP2 ARHGEF28 SMCR5 SPTY2D1 FCSK ADCK2 POGZ ACP3 SHISA4 NPY MRPS6 PWP2 ANTKMT ZNF713 SPATA6 RNF4
SEC22B TKFC MAGEB2 TCHP CCDC85C KCNH2 SDHAP1 LXN EMILIN1 ADGRB3 DRAP1 MAP2K6 HAND2 PRMT2IP RECK STT3B OR1L1 HPVC1 NCALD TBC1D5 PPM1K MRFAP1 CARMIL1 ZNF331 ZNF605
PTCHD4 PIM1 ENG BCL11A VN1R5 UQCRHL SORBS2 SYT10 UQCC3 WDR3 FAM124B MIR1204 CBX7 ELP3 WDR1 CCDC178 ANP32CP SAXO2 VCAM1 MIR1246 MATN2 SCN9A NRDE2 MGC16025 MAK16
CAV2 MPO SOSTDC1 BCL9L TGFB3 SLITRK3 SMTN HINT3 PDZD2 DIRAS2 NF1 NPTX2 LONRF2 ADGRL4 RRN3 PRR14L SEC31A LOC100129034 LOC340017 AP2A1 GSG1L SPATA6L TFAMP1 TSEN34 TPST1
ARL8B PTK2B FAM114A2 GALC AADAT ATP5MGL TTTY23 FMNL2 SCARNA5 ATP5F1D MIR383 RPS21 NAA38 C12orf75 ABL1 GPR176 SASH1 AQP9 SNRPD3 TFAP2C ITGA8 ZNF511 OR6C3 HNRNPL PPCDC
NR5A2 EEA1 NMNAT1 WTAP GPR149 VPS45 NDC1 FAM216A GPAT4 YPEL3 RAPGEF2 CACNB4 NPBWR2 AUH SLC39A13 TSNAXIP1 PID1 KCNJ2 RP1L1 LLGL2 KCNT1 KCNQ2 NFATC3 GRAMD2B FBXO31
GNG12 RFX8 ICE2 CCL21 CPA5 CAPN1 YJEFN3 ANKRD10 COIL ZNF254 GLIPR2 TOMM22 ST6GAL2 EEF2K SNAI1 MEGF9 MIR204 SV2B ANKRD29 PABPC1P2 GALNTL6 PKIB ADAMTS2 MRPL21 CSPG4
SPRY3 LOC441666 SEMA4A PARN GJA8 TBC1D32 OXTR MIR663A HOXD10 GRINA ZNF639 WEE1 DAGLB MARK2 FOSL2 SLC25A26 NKAIN1 SEC24B RLF TRIO MTCH2 SLC8A2 BMPR1B HYCC2 MGMT
BABAM2 GALNT7 SOX11 IDNK SLC30A3 TMTC3 NPFFR2 FOSL1 SACK1A ATOH8 SLC38A2 NUDT13 OAT DAP3 AGPAT5 MED7 TCF7L2 SMAD3 SPATA19 CLXN VKORC1 BRINP1 ZSCAN9 DMRTA1 CA6
KRT7 KLF12 NOAZFP STX3 PTGER3 DAOA RGS2 KRT18 CCNYL1 KLF9 SLC29A3 SNRPC RPS20 C1orf220 PI16 GUSBP1 CFAP20DC PRKAA1 MIR7-2 RPL23AP32 BAD OTOL1 KCNJ6 GGA3 SENP8
TCEA2 VPS35L KCTD8 WT1 TRIM32 MMP16 TENT4A RRAGA PRKN POLE4 SNORD104 ZC3H14 ANO6 SLC40A1 ZNF655 IRF4 XPO7 CLDN10 RPTN TACC2 USP24 DCAF5 AMY1C UBE2G1 PYDC2
AKAP8L DCTPP1 EFNB2 MIR21 ATAD2 AOAH GUSBP4 CSRP1 NTF3 TMEM135 ZDHHC4 LTA4H SLC6A3 SLC25A51P1 TAGAP MIR99B RPL38 CDKN1A CCDC107 RND1 TCFL5 MIR198 RPL13AP17 USP30 SLC38A4
ENY2 METAP2 GPM6A HMGB4 PI4KB UBE2T NCEH1 FBXL7 BPNT2 TC2N PRDM2 RAI1 WDR11 ABCB8 IFRD1 ZNF295-AS1 ZNF668 ZGPAT RIPK2 PSMD14 SGK1 ALDH18A1 RABGAP1L TNNT1 AQP7P1
NCOA5 DNMT3B CYTL1 PHB1 ASB7 PENK ACAT1 NKAP MCOLN2 WIPF3 PABPC4L PMCHL1 SLC16A11 ZIC3 MPC1 CCDC14 ASCL4 XIRP2 CLIP2 N4BP2 NUBP1 PPM1D ENTREP3 VIT PRKCA
HDIP1 BASP1-AS1 CRIPTO3 BCAS4 PIKFYVE MATN1 NFIL3 MGARP RNF10 SVEP1 COMMD2 LINC03147 APOA1 SLC25A36 CPNE5 KCNIP4-IT1 CISD3 TSPAN8 BRDT CFI CNTLN KICS2 GPATCH2L PTX3 EPRS1
COPG2 AMIGO2 PRUNE1 ADH5 PHOX2A ARAP2 RYK NCAPH GEMIN8P4 MACROD1 MIR339 GPC6 MRPS24 C9orf163 FLT3LG TCF21 CLBA1 DLG5 AFAP1L2 TOR2A MYB LRRC7 WBP1L MMACHC RAPH1
ANGEL2 BDNF UBC MYLK SLC45A1 FMN2 SLITRK6 CELF4 EPHB3 DYNLT1 LINC00158 TUT1 PIN1P1 SLC26A7 PCBD2 FBF1 ABR PRNP SMOX MIR1249 TECRL ANKIB1 INSIG1 EFEMP1 PARM1
PACS2 KCTD20 OASL FAM217B CYTH4 NOCT C4orf36 H2AC1 CYP17A1 BMERB1 LOC284837 OPRD1 CBX5 MLLT3 DCAKD GBF1 DPM1 FAM53B TBC1D3P1-DHX40P1 PHF5A LANCL1 PTPN1 SLC25A52 SLC31A1 SPAG17
GEMIN6 GLI4 MAP3K14 SLC39A7 KCNK13 PCNT SLC23A1 DLEC1 NAA30 KDF1 PCOLCE MIR548D2 TMEM229A TUSC1 GNAI2 NAB1 YES1 FAAH CYB561D1 ZNF174 TNFRSF19 GPRIN2 AMBP ATP5PO PRKACG
KCNH8 BCL6 MIR133A2 ATF7IP NR2F1 HSD11B1L OCLM TYRO3 SLC15A2 SYNPR ETAA1 DTWD1 LIN28A ZSWIM2 TSLIG3B VWA5A CDH12 MIR548A1 CLPTM1L POU2F2 RPS13 H4C2 PRKCI B3GLCT NDUFV2
TBK1 SLC25A47 PAM C6orf62 EXOSC9 VWF PRRC2B POU3F3 MRPL33 FRMD8 SALL4 MAU2 AGTPBP1 ZNF283 ERAL1 YY1 MB21D2 RHPN1 MCHR1 CARHSP1 USP47 MRPL1 CYB561D2 LAPTM4B DGKD
PAX3 HMOX1 OTOS NAALADL2 SNU13 RTEL1 PKD1L1 SLC25A4 ATF7IP2 MCM6 NECAP2 CLU METTL25B RTL5 PPP1R21 BCL2L14 MYOM1 ABCB5 MAML2 SPTBN2 BMF TRIB1 CIAO1 ACSL5 DDI2
ARID1B SIAH2 SAA1 CFAP52 YEATS2 KIF1B HOXA9 SERPINE3 TCF7 PDE5A CHMP7 LYRM2 SLC45A4 DIAPH1 LINC00589 BOLA3 RGS21 ZCCHC7 C14orf93 ANKRD6 MIR569 CSTF2T IMPA2 PRIMA1 ALDH3A2
NFKBIE CDHR3 TEX55 SEC23IP CCNH IL13 GBX2 ATXN3 MISP ADRA1A DNAJB6 SAT2 ABCB11 SLC10A6 AADACL4 SSBP3 ARHGAP20 TCN2 INPP5F ARHGDIA RHEB HS1BP3 SCP2 SPAG16 NUP214
INIP MTFR1L NRP2 SLPI PTDSS2 ZIC1 IL1RAP MADCAM1 ST8SIA6 DNAAF5 TSPAN9 HTR7 PVR POT1 ALKBH6 ULK2 EIF5AL1 LINC02902 HAX1 MYC CBLB ZNF706 BBS5 SPESP1 COQ2
MFN2 PPDPFL RTL3 NRROS BAHD1 CTNND2 KIAA2013 ARK2N KAZN CDC7 DUSP22 ATP6V1F MIR599 SLCO5A1 EFHD1 CLASP1 ZNHIT1 SEMA6A LDB2 LINC02903 C1orf105 GLYAT TNS1 SP1 SPRED2
C11orf86 NMRK1 PLEKHB1 R3HCC1L AGER IMPACT CYTH3 PAK6-AS1 DBX2 NCMAP RNASEH1 DROSHA NUDT5 SNX19 ACVR1 E2F6 SEC22A ACTG1 HCAR2 FOXN3 NRP1 LHFPL6 HADHB MFGE8 PTBP1
FARP1 GNG7 PRKCE ANKRD9 AQP7 UBR4 COL6A2 TBC1D23 TEDC2 TOR4A FCN1 GPR155 MB ARHGAP15 SAMD7 RNASEH2C TNFSF15 SCARNA27 CWC22 HDGF PER3P1 E2F8 DYNC1I2 SETD3 ABCC6
OXSR1 DLAT TULP1 BMPER APH1B PLIN2 SCD5 WFDC6 MIR2053 THRB ZNF385B DYNC2H1 GAA GPR78 LMTK3 LOC407835 UQCRC2 TMEM51 NUP50 GADL1 C19orf53 POM121L12 ZCCHC24 MBTD1 ABCD2
PRR15 POPDC1 LRRC4C APTX ASB1 SLC35G2 DYSF FAR1 NOS1 KBTBD7 CUL2 NEK2 ZNF778 AHNAK MIR490 CDK9 EEF1AKMT2 KHDRBS1 KCTD11 ATG7 TNFRSF12A KAT6B SLC18A2 TCEAL9 EFR3A
PRICKLE1 ALKBH1 HSF2 TRIP10 MEIS2 SKAP2 KLF17 KLHL36 OR7E156P BCL2L13 EPHA3 RASA3 FBXW8 TPRA1 PGAM1 LAS1L ZFP64 NT5C2 PROCR PLAA PXDC1 STEAP2 PHLPP2 TMOD1 PPP1R15B
TBXAS1 RNPEPL1 DDX27 UBE2V2 AZIN2 DNAJC19 ZNF383 PNPLA8 CKAP4 SCAI ZFP36L1 MIR548K LINC00052 ZNF609 CCP110 SAMD5 PHF2 LRRCC1 LMOD3 NLGN1 TNFAIP2 PIP5K1P1 FBXW7 CIAO3 CHORDC1
SETD1B ARSJ CA12 NFKBIZ WDR48 REEP1 PCNP FOXK2 IRAG1 HNF1B KRT82 STOML1 TBC1D2 ZNF527 GNB1L YIPF1 MAP1B JUP NEUROD1 CLEC16A GALNTL5 DNAH14 LEPR NCDN ITPR1
XPNPEP1 PDLIM1 MSMB TSC22D2 EPOP IER3IP1 KLF10 INSM2 HEATR5A RARB PTPRN2 PERP EIF3F LRRC31 PHF13 NR3C1 ACKR3 INTS10 AMOTL1 SEPSECS AP3B1 NIBAN2 RHOB LINC02913 TDRD9
NEFM TOR1B FAF2 AMMECR1 RCC2 TM6SF1 PHLDB2 DEGS2 ZNF287 TRAK1 FZD2 MIR548F4 CEPT1 ASB6 ZDHHC14 USP3 ZBTB6 ACSL3 WDFY4 AZIN1 MIR29B1 SHC4 PACSIN2 TANK ROPN1L
CITED2 MEAK7 ZBTB2 SMARCD3 PPP2R2B AGAP1 ABCB4 POLR3B UCHL1 DPY19L2P4 KY VTI1A DNMBP-AS1 ZNF26 HNRNPA3P1 EPHA6 SERTM1 ERBB2 UBE2Q2 CPT2 SNHG4 STPG4 SUSD2 MIR101-1 GOT1L1
UBXN7 ADGRL3 RND3 LRRC14B PPP2R5B FOXA1 EPAS1 MESP2 SLC19A1 MSH3 PKNOX1 RPL22L1 MIR600HG MIR708 GLI2 TBC1D22A TRH S100A9 PLOD2 RAB3B RIC8A PDGFRA TFAP4 KCTD18 CREBL2
PRF1 ADAMTS20 PIK3AP1 CDK15 ZBTB37 COL9A2 H4C5 NMBR DHX37 STK32A SMIM14 COL18A1 HSD17B6 RAPGEF5 STK11 CCL2 PPP4R4 VAV3 LARP7 NEK6 SNORA84 DSEL KCNC4 MYO6 MAPK10
FGF8 SLC39A11 COL20A1 CMTM8 GALNT17 CD44 VAC14 CCDC54 DNAJB5 NRK CXXC4 PNPLA6 NFIB MOB3B PCDH9 PLA2G4A NR1H3 MIR1288 PIPSL NOL9 AIFM3 C5orf46 CLDND1 MOB3C UBE2D4
LOC1720 DNAJC12 IER5L PRMT5 MAPKAPK5 TUBB3 CHPF2 CFH THEM5 LRRC36 PTP4A3 MRPL22 CXCL12 INKA2 TRIP11 SH2D4B RPS3A PRRG1 FTL CELSR1 MTNR1B INVS CCDC59 MEIS1 POU5F1B
HSF2BP ABRAXAS2 GFRA4 PPP1R16B IHO1 MACROD2 LAMP5 RANBP3L MBL1P POP7 LIMD2 KCTD7 WASF2 HSD17B14 CAPRIN1 KIF13A CA8 CSF3R ATP23 ABCC8 BAIAP2 FBXW2 LIMS1 CRLS1 PMP22
POLR3F SEMA3D ABHD5 RRAS2 METRNL LRRC61 SDK1 PLCB4 MYADML PLD2 FARSB NR4A1 KCNQ3 VPS13D ADRA2A ORAI1 EVA1B LOC143188 ZSCAN2 H4C16 NAA20 LYPD6B ETV6 CYP1A1 MTDH
GCG PREP NYX PSMG3 BSCL2 ZNF367 PCMTD1 RSPO1 ALG3 NXN TMEM53 NFX1 GCN1 CDKN2A-AS1 BOK POU2F3 ZC3H12C TMEM79 PET117 TUB PLXNA1 SLC4A4 SGMS1 ZZEF1 DRC3
SPOCD1 BRD3OS LRATD1 DHX35 ZNF862 TBC1D28 PXN CTNNA3 DPY19L2 HSPBAP1 DGCR8 CTDSP2 EFNA5 DCLK2 CLIC4 SNORD12 FOXK1 ICOS CLEC3B ARL3 SCARNA2 DCT CCNC CPO AGBL2
PPARG SNORA11B KCNK18 CAAP1 SPATC1L MIR26A2 CAMK2D CD180 AHR LEO1 VGLL3 TRIM37 DBT TNFRSF21 NOPCHAP1 PCBP3 COL24A1 SACK1B NPLOC4 ABHD17C LOC100130264 FIGLA TNFSF4 CCDC117 TUT7
BDH1 PGBD3 ANXA1 YWHAG ADAMTS4 FAM181B BCAS1 SMIM24 LGALS1 JUND TAMM41 SYVN1 MTUS1 MIR656 EIF3A GRIK1-AS1 RARA SNTG2 SPOCK3 ANKS1A TAS2R38 DTNBP1 MRPS11 HCCS NBAS
GNG2 TLE4 PTAFR FNBP1 BBS10 TSPAN31 PKN2 MIR550A2 MIR1301 QPCT ZC3HAV1L SRP9 TMEM72 RPSAP52 PHKB TGFBI ITM2C EXO1 CDC23 KLHL42 WSB1 TANC2 PRKCQ LY6K RAD17
MIR612 SLC16A3 PIP4K2A ACAP1 EEF2 LTBR USP15 CDV3 TCF3 HHIPL2 INSYN2A IFITM4P ETFDH SLC35B4 RBPMS OGFRL1 ARMH3 SNORA47 SUFU RBKS SMCO1 TLR5 LARP4B EXOSC2 TMEM106A
SLC9A1 SDCBP2 MIR1915HG WDR81 GUCY1A1 LOC100130331 TCERG1L MAB21L2 ALKBH8 MYO18B UNC13C ZBTB34 TMEM154 STEAP3 GABPA RARRES1 INPP5A SAXO6 GMPPA CTDP1 ID2 SNORA59A NCLN NADSYN1 CHKB
SELENOK CFTR MYO9B ELOVL7 ZFHX4 MIER2 EBF2 TMEM222 MIR1297 S1PR1 WNT4 PLXDC2 HS6ST3 DDI1 SIAH1 KDM6B BMS1 BCL7B ENO3 XXYLT1 FAM86DP MRPL14 ARFGAP1 NANP ANO5
EDEM1 GPR158 ATP6V0A1 PLOD1 SRD5A3 RPL11 SPR OSTF1 LRGUK PCDH18 FAM43A SLC27A3 ATOH1 ZCCHC4 PCDH20 MLYCD TEAD4 FUT9 SNRNP27 MYO16 TRMT44 PRDM11 MYL9 ATP6V0D1 CAPZB
VAT1L CHST12 OPCML OAZ1 CBFB CACUL1 ACTN4 CREB3L1 IFIH1 PREX1 LOC100132831 TIMP4 FOXL1 IRF9 MIR1178 MYO18A HS6ST1 ALKBH5 ZMIZ1 CCDC28A ELAC1 KDM1B HSDL2 WDR97 YTHDF3
STMN2 DUSP23 DAO CDKN2C NREP CLDND2 PPP5C KDM1A EXTL1 MALT1 PKP4 TTI2 ADCYAP1 ISL1 ZNF250 SLC9A8 PTMA CCDC43 TSG1 RAB11A NIPAL1 DYM PLEKHA1 SMURF1 GSDMC
TAF5 LRATD2 STMN3 LMNA PRPF31 ZNF33B JUN ZC3H7B ABHD6 LOC153684 PRKD1 COG2 CCDC162P CLCN6 ACAA2 KATNIP NYAP1 SYNPO NHS ORMDL3 UCP2 RSRC2 MIR556 GAPVD1 COL9A3
ISL2 TOM1L2 S100A2 MTSS1 TRIM8 PLXND1 TMEM70 TMEM250 DPH5 SERPINE1 H1-2 C18orf54 BIN2 B2M TCEA3 ZNF438 MUC21 DNAJB4 SLC15A3 WWP2 SCRG1 ZNF354A RNLS SNTN GC
ZDHHC17 AHCYL1 ADAM12 UNC80 CEP120 PDE8A SAMD12 RAC1 METTL21A COX4I2 MIR548A3 ANO10 DIPK2A PLEKHG3 INTS13 ARL4D PLEKHA7 WBP2 CNPY4 CNBP CYP2A6 BTBD16 SLC2A9 PEDS1 SLC12A9
RPS16 IER5 EPHA4 SCAF1 MRPL52 MIR193A PRDM1 ARRDC4 MFSD1 GNB3 CASK KLF11 RUSC2 PAPPA ASF1A CDKN2B WDR5 RHOF RXRA MIR593 LPIN1 CACNA1B SGO2 LOC284632 COMMD1
SOCS3 ANTXR1 CD52 CBR3 THBS4 SPECC1 SSC4D ZNF354C MMD COA8 LRRTM3 GRM7 FAR2 TMEM38B CDK1 RAB33A MMADHC LYRM1 FGF14 KLC2 KLHL38 HACE1 TUBD1 RBBP6 MIR1976
BAIAP2L1 SARDH TFAP2A RPL15 TBX15 FANCC KIFBP PARD3B CFAP70 NEGR1 GJA1 RAC3 CPN2 MED15 BICD1 DMAC1 RIPK1 ASB3 YWHAH-AS1 CDH7 RPUSD4 AKAP9 NAGS CDCP1 FAM50B
CAP2 DNAAF9 TTC12 ADO MALAT1 NECTIN3 FRYL YTHDF1 TXNIP DCX MELK EXO5 HCCAT5 ASCC3 SERPIND1 THSD7A SCARNA17 UNC5D IFT81 MGC45800 DPYSL2 ADAM22 NEUROD2 EPB41L1 AGFG2
UBE2E3 NPS COL4A2 RPA4 WNT10B GADD45A GPR180 ERCC4 RIBC2 CP CAT ADI1 UXT STC2 CARD10 NFYA SOCS7 DAB2IP ZHX1 PDE4DIP HCN3 VEZT OXR1 VMP1 TBX2
GABRA2 CLK2 DOT1L SYT2 GALNT6 BCR GABARAPL2 COX4I1 TG C20orf203 NUDT12 TPO VPS37D SRGAP1 NFKB2 GALNT5 POFUT1 NFATC2 ANKRD50 DUSP26 EZH2 TEK TTC32 TOB2 HMG20A
VWC2 ITGA4 NXT1 AURKAP1 MPI RPL29 GJA5 ZNF217 HIP1R LRP11 TULP4 PTPN2 SLITRK5 PTBP2 BARHL1 DCP1A CAB39 GTPBP3 NUDT15 MPV17L TEF ALDOA TOP1 MYO7B H1-10
BHLHE40 RANBP1 MEIOB OR7E5P SNORD50B GPR87 IGFBP3 ACTR3BP2 GFUS RYR3 CTNNB1 NDUFAF5 MAP2 ADAM6 PPIG ITPR3 NKX6-2 ELOVL3 MIR221 KCND3 SRCIN1 SMARCD2 LOC100133050 BBLN EVX1
NUP153 FARSA PPP1R3C KCNMA1 SOWAHC MIR1973 SOBP SNX5 NRG1 TGFBR2 SSB STAU2 PLD1 POFUT2 UGCG FAM110A INTU ST18 SNX16 PHF20 ASAP1-IT1 OSBP CORO2B ZMAT2 RNF14
GLIS2 SLITRK1 ARHGAP22 LINC02875 KSR2 BMPR2 RPLP0 SEZ6 VAV2 SH2B3 TGIF2 AIF1L TSC22D1 RGS10 SNTB1 NEU3 ZMYM5 CCDC85A POU3F1 HAS2-AS1 MRPL19 FGF22 PGS1 DLX5 SH3BP4
RTL6 CIMIP1 TENT5A IL1RAPL1 MIR452 CCDC154 ETV1 SLC75A1 TWIST2 PHAF1 SNORA55 RAD51AP2 TAL1 TEX44 SMIM19 ZBTB38 FN3KRP NANOS1 LRRK2 FAM110B HDX TUT4 KPNA5 LAT TPRG1
BNC2 RAB3IL1 KLHDC9 HTR3D SLC12A8 KANK1 NR4A3 SMAD7 TMCO5A TOR1AIP2 ZDHHC1 ADIPOQ ZNF516 BLVRA GDF15 CDCA7 ZYG11A SLC22A16 EXOC6 MIR1203 PHEX SNORA70C SLC22A7 SLC43A3 BCL2A1
C2orf81 MRPL34 CYB5D2 HES1 EIF2AK2 MSL1 SEC14L1 DDO ZBTB42 LOC402644 HPYR1 YWHAQ GPR171 RIT2 NAV1 ATP10A MRM1 ZCCHC3 SRSF6 RBMS1 CTNNBL1 DMBT1 GUCY2F ZBBX GFRA1
DYDC2 KIAA1958 ADGRL1 CARD8 PCBP1 SAMHD1 ATP5MJ ZNF365 RSPO3 DYNC2I2 RPTOR GAS1 CCDC174 COL14A1 MIR22 OLMALINC TMEM201 MAT2B HIF1A TMEM44 PKN1 WNT6 ORAI2 LASP1 NACA4P
GUCD1 LOC153910 NAIF1 MMP11 KRT84 FAM229B TXNRD1 XRCC3 SPTLC1 LRRTM1 FTH1 ATP9A MTMR3 SAMSN1 ELN BANF2 GNG10 PRR5 ASAP1 IFT54 TINAGL1 TEDDM1 WNT11 LINC02915 KIT
TACR3 HIKESHI SLC17A5 PAPOLG MIR326 HSPA12B NUDT9 ZNF695 LNPK FBXL19-AS1 IQCH PDIA4 MAGI1 CNKSR3 ALG10 AMN CWH43 CCN2 SEC24C UNK ETFBKMT GRXCR1 ELOVL4 DBI MBLAC1
ZMAT4 CNTN6 CIRBP-AS1 LDHAL6B CEP112 MIR2054 CHST1 MIR2110 BBS9 PRSS36 PSAT1 TMEM170B CACNA2D2 H2AJ NR4A2 SLC25A22 CRY2 MAPK1 LAX1 CTNNA1 UAP1L1 FOXF1 NEO1 SLC2A10 GNB5
BCAR1 YBX2 RPS6KA3 ATP2B2 MRO NFAT5 CEP250 NECAP1 PALM2AKAP2 DDX59 MAGEA4 EMC7 RNF222 WNT7B PRCC ZDHHC19 ADGRL2 GLP2R CDC27 SEPTIN9 PIAS1 GNAI1 AGO2 DNAJC11 ADORA2A-AS1
THSD7B AKAP5 SLK CENPW FCHO2 CENPB SIGLEC5 ZHX2 ATP4A B4GALT5 TMSB4XP8 TKTL1 CPXM2 TMED2 EHMT1 CFAP144 NFIA PSMB6 CCR8 SLC25A18 ABCA12 JPX PLEKHA8 ORC5 ELFN1
BIRC5 HLA-G SLC9B2 NSUN7 SOCS6 STARD13 ADAM2 PCED1B TMEM26 TMEM200A ADARB1 WDR86 BICDL3P ZNF750 MCCC2 ESRRA GCNT1 SFRP2 FBLN1 SFMBT2 CCDC85B ENDOU ANGPTL2 CDC14C PCDH7
TAFA2 SRSF7 DTX3L CZIB MARK1 FAM9B CLMP TMEM164 COPS8 LTBP3 WBP4 MLIP PDLIM4 ARIH2 AGK SLC2A1 MEF2A RRP36 USP14 PLXNA2 TUBB NEK11 ABHD16B ANP32A ITGB2
MIR365A EDIL3 CROCC PDK4 NPY2R H2BC15 LOC100131496 RMI2 DNAH12 LHX2 PART1 GLCE TRIB2 PPP1R3A BET1 CADM2 GTF3C5 SLC30A10 TIMCC HECTD1 PRKAR1A MESP1 DPY19L4 ETS1 TBC1D9
LOC93622 CHST3 TOP6BL CD247 NOL4L DAPK1 ST6GALNAC2 P3H2 AHNAK2 SLC25A10 HPD ZNF337 E2F2 DKK1 FRY ZNF407 ARHGAP29 SH3RF1 FOXG1 CCDC12 GDPD5 NUP37 ACSM6 NEB UBE2V1
PIK3IP1 EVL ZNF385D B3GNT5 ZBTB46 PLEKHA2 FRAT1 ENPP6 ZCCHC8 CRCP IL12A PTPRG MRAS HNRNPM IGFBP4 DMRT2 PMVK ARL4A CRH AACS MICAL2 MMP2 CSPG5 MAGEF1 BPI
MIR1252 SS18L2 BIRC3 GET3 DEXI CCDC18 FIBCD1 NEXN COL27A1 CD276 SH2D4A G6PD STX5 DKK2 GTF2E2 TIAM2 FNDC3B SLC44A1 CD99L2 CSMD1 TENT5C MEOX2 TLR10 NDP CTU1
NKX2-2 PNPLA7 KAT14 MRPL15 ISCA1P1 CANT1 FEZ1 JAK1 SLC10A3 ASF1B BACH2 POC5 SH3PXD2B PROSER2 FAM117B MIR622 STAG3 EP400P1 SNORA70E MIS18BP1 KIAA1755 C20orf141 ENO1 CYREN TPX2
DDB2 KCNU1 SCNM1 LPCAT3 AKAP10 HSPG2 SDHAF4 BICRA FOXD2 SIMC1 JARID2 CRIPAK C21orf58 ADGRV1 RRP1B CHD7 PALB2 ATPSCKMT TEX38 PCDHB1 PBX1 OR5P2 CD7 CATSPERE MSC
DNAJC25 MIR100 TBC1D8 BAZ2A VCL DNAH9 POSTN ITSN1 TSEN15 MLANA APOH CLRN3 C4orf33 BRINP3 GPC5 CXCL17 KCNAB2 CDH8 IRX1 SHC1 KCTD6 MRPL35 CDH9 USP42 SLC20A1
ACADS C10orf90 PRECSIT H2BC4 MAP3K7 MED14 PLAC9 NDUFC2 FAM241A BANP ZNF703 TMEM14A MYL4 ALLC ITGAV ADGRB2 CALHM2 STRA6 EIF2S2 BCAT1 NKAIN2 MRPL13 SEC61A1 NKD2 MIRLET7B
ZDHHC21 ATF2 MIR153-1 ZG16 CEP55 RBSN PRR20A STT3A TSEN2 CCDC83 CRYBB1 MBL2 RNF111 OSBPL6 CCDC148 RALYL RUNX1-IT1 NTN4 C15orf40 CPA4 EML1 NCR3LG1 GPD1L PRDX2 H3C2
NELL1 PTCH1 ARL5B PLXDC1 DNM1L RALGAPA2 PLPP7 UPK2 SORL1 MORF4 LOC441204 TOMM7 HSD17B4 ZNF839 PRMT7 NEURL1 FURIN UGT1A8 MIDEAS IFIT2 MIR7-3HG FGD6 NBPF3 FAM169BP POLR1B
RPL5 SNX30 PPP1R26 RDH5 AKR1D1 SREK1 SRSF3 ZNF277 RAPSN DNAJC1 B3GNT7 GDNF PRKCB MKRN2 CTAGE1 LRRC56 BPTF ARHGAP23 KDM4C SERPINF1 PRDX4 HEY2 WAPL QRICH1 FRG1
TIMM21 LINC00161 GABRA5 SI HES5 CD109 MIR609 WDR7 PEG10 ANXA11 HYKK FLRT2 TGS1 FKTN PTAR1 LOXL2 PAX5 ZNF385A NACC2 PIAS3 NTM TSPO RFPL4B CYP1B1-AS1 KBTBD12
ASCL1 LYST TMEM86B AKAP12 RNF2 NGF MTA1 SPNS3 MYOM3 DDX42 NEK10 TMEM134 HNMT THADA DACH1 APOL3 GALR2 MN1 TANC1 GALNT13 SLC35E1 FGFR2 CLVS1 ZNF789 NPHP4
RNU5E-1 WRAP53 KIFC3 DYRK3 PTPRT KIF3C GOT2 MIR1272 SNX9 NDFIP1 ITGA11 OXCT1 SLC16A14 BTBD9 NAV3 SERPINF2 DNAJA3 FBXL19 LIFR SSBP4 CPA2 TMEM126B ENTR1 ALDH1A3 ANKRD30A
OSTN COLEC11 ERRFI1 REPS2 GUSB CTSL3P MIR1231 HRH1 GTF2I MYO10 ATP5MC3 AGR3 BEGAIN PGRMC2 MEF2C RNF168 FXN CD8B SMARCA2 SPRY2 CDT1 ADGRF1 GLI3 DDHD1 C17orf78
M1AP DUSP14 ORM1 TMEM74 RNF24 CEP20 HMGXB3 HTR1B SELENOT OTULINL MIR563 MRC2 LRRC70 SKI ENOX1 UNC45B CSTPP1 TBC1D12 TCF15 CHRM2 EARS2 SELENON E2F7 PMM2 SNRNP25
MTPAP CHMP4B ABHD17B NRARP CELA3B TMEM213 TSPAN14 ARPIN MAP1LC3B DNAJC4 DCAF12L1 DIS3L TENM2 NUDT9P1 BEND6 CNTN5 SNX11 CLGN PLCL1 ITGA2 EFR3B MGC27382 CHD2 BPHL ZNF436-AS1
MIR663B NXNL2 PPRC1 DUSP5 DNASE1L3 KATNAL2 GOLGA7 SPRED1 TM9SF4 POLN SALL1 HSF4 PRMT6 NCAPG ZNF707 USP20 PATZ1 IRAK1BP1 QSER1 MCF2L2 SPRYD3 MIR99AHG RAD51C RALGDS P4HA2
TBCE HNRNPH1 MXI1 CAPN15 IL37 ZMIZ2 VCP SOHLH2 CAPN10 VIM KCNT2 DYNC2LI1 HPR HES3 PAX6 MARCKS LINC02381 ROR2 ZFP90 BCAT2 TRIM7 MIR1207 KCNK2 CD248 LURAP1
LIPJ RERE LOC100271832 SNORA33 GJD3 CYP24A1 SLC35D2 SPSB1 ORMDL2 GIT2 DPYD ST14 GTF3C2 RAB35 ELL PDE2A FIP1L1 CSKMT UTRN PLEKHG5 GSE1 SH3BP5 SIRPB2 RMRP ATP8B1
DGKH DNAH11 BSG SKIL SIM1 B3GALNT1 CRB2 COL18A1-AS1 HMOX2 QKI EBF3 MORC1 SH3GL2 KLF6 DDX10 TFAP2D LIPG PPDPF CIBAR1 OSGIN1 LARGE1 TTC7A INF2 C1QTNF7 SLC4A5
TINAG NACA LEKR1 OPA1 SPIDR RIN2 ALDOB TFEC NSMCE4A RHOD SNX29 SCG2 ID2B GARIN6 LINC01555 COL6A1 ARIH2OS SIRT5 ARL6 EIF3B POU2AF1 CNTNAP2 RGS3 SYCP2L TMEM62
HS3ST2 RASEF LYZL1 STXBP1 AUTS2 FSTL5 LRRC40 MIR1293 CPA1 ADAM7 MRPS2 NCOA3 TCF25 CEP76 ZMAT3 NRG3 PRXL2B IGF2BP3 SCAMP2 KMT5B SCAF8 PRDM5 REEP3 BEND5 VSTM4
SLC41A1 TAFAZZIN ROCK1 PNMA3 MED22 TP53AIP1 HECW1 TMEM121 ADSS1 HTR3A DDX1 ELP2 IL6ST ZBTB10 SLC38A1 PKD1L3 MMS22L PDCD6IP CDK8 ADRA1D RAD52 STS RTN1 ANTXRL BLTP1
OR11A1 TLE3 SEL1L2 HOXC11 PHLDA1 TMEM183A ARFGEF2 ABCA1 RPAIN NECTIN1 MED27 EPPK1 MKI67 HYAL3 TMEM212 GPATCH2 LBH DCAF7 TARBP2 C9orf72 MECOM ADIRF ARHGEF10L EIF3K NBEAL2
IGLL1 RBM43 TSPAN15 IQUB MIR1205 DGKB NTMT1 CEBPD FOXO3 DSTYK SREBF1 SNUPN MED18 AKNAD1 EPB41L3 BCHE KYNU BPNT1 VSIG10 CFAP157 GLCCI1 TNIK TGM2 MIR1208 PAICS
PRKACB BRAP HARS1 B4GALT6 ARMH1 SNTG1 HSP90AA1 COPS6 GNAL CDH2 HSD17B12 GRHL3 ARHGAP1 PRKAG2 IMPG1 FOXP2 MIR603 CTSB ETFA TPD52L2 CMAS MUSK ZNF615 SNHG11 CXCR4
PAFAH1B1 GMDS RPL21P44 CDC16 RCOR1 LOC113230 TAMALIN DNAH2 ECHS1 ADA FIS1 PGPEP1L RBM15B ZC4H2 TRIM47 ITPRIPL1 CHRAC1 IL31 RNF141 KCNA4 SMC4 ABCD3 ORAI3 LMX1B YWHAZ
ARL4C PFKFB3 MIR2113 TP53INP1 STRADB SP9 PNRC1 TRIM9 CBX6 GJB7 DRAM1 OIT3 ATG14 LRFN5 TMEM87B ZSCAN20 RMDN1 TVP23A UNC13B ATP6V1G3 KYAT3 MELTF BCL2 NDE1 FOXE1
EFCAB11 ZBTB43 PRPF39 MEOX1 ANGPTL4 GRID2 RRP15 AAR2 ADAMTSL5 ASB13 ZEB2 POU5F2 GMCL1 DUS3L ANXA2 E4F1 GSDMD APP GAB1 LIMD1 CD33 HABP4 TMEM140 CSNK1G2 ROBO4
CHD9 ZNF683 RRN3P3 FAM120A2P TWIST1 SACK1D CELF6 XTBD1 UBE2W PRLHR DCN MSI2 SFXN1 PTEN CDK5RAP2 ZNF79 WASHC2C MIAT TNFRSF1A SCNN1A MIR760 LIPE LOC339568 LPCAT1 AK3
ZBED5 DLGAP4 CROCCP2 IFT22 LDLRAD2 ZCRB1 MAN1A1 DIO1 GATAD1 PGF SUN1 GNAT3 GCLC TBCC TCIM GALM HMGCR HOXC6 SQSTM1 CARTPT SLC23A3 PPFIA2 AMOTL2 CSNK1G3 FBXO11
DGCR6L RPN1 GGCT SEMA3C TBX3 CUEDC1 KCNS3 CEP350 CALCA DNAJC10 SUSD1 MIR193B SERBP1 ZNF717 RAB11FIP5 RHBDL3 ACO1 IRX2-DT GSAP NELFB SLC22A5 HERC1 CXorf51A NDUFA8 SLC25A33
TSPAN4 TAOK3 HSP90AB2P SLC39A1 CSDC2 NR1H2 SLC66A2 SEC24A GLUL COL5A1 SRC LOC284788 DEDD2 RIPOR3 ABCC3 EED FAM171A1 EMG1 ARPP21 ZNF804A SNORA28 ACY1 RAP1GDS1 ICE1 AKAP7
NWD2 NUTF2 PPP6C ASGR2 CCNL1 WDR36 ADGRG1 FZD1 NEAT1 LIN7A ROBO1 ERBB4 MYLK2 TDRG1 WDFY2 TNFRSF6B SLC7A14 SCAPER SCARNA8 HIVEP3 BTG2 SCAND1 EEFSEC LINC00051 WDR76
SNORA50A REPIN1 ARTN PLN WHRN ACTL7B PCNA ADGRF3 TADA2A MCU SLC14A2 GLO1 SLCO3A1 LBP SSBP1 CDK17 MAP3K21 MYL10 MRPL41 RIOK2 RWDD4 IK LSG1 CFAP91 TPCN1
TBC1D31 L1TD1 VPS37B CCDC198 CDH18 MXRA7 SSR3 STAC3 BICD2 MAP2K5 TXNDC2 SP6 FUT1 PAQR5 MIR1276 SLIT1 RUNX1 SYT1 TAF13 LHFPL2 MED30 MIR1469 KLF3 CCDC63 THRAP3
VAMP2 CPXM1 XYLT1 TRAF3IP2 GALNT4 LOC389705 STIM2 MBNL2 FAM184A TNRC6A TMEM71 SORCS1 C18ORF21 CCR4 COQ10A ACTR3B KIF11 DOCK11 LATS2 SUMO1P1 GLIS3 PLPP3 LRRN1 LRRN4 OR2AT4
CNIH3 SNORA17A MIMT1 ATP6V1H C2CD3 CERS6 PMF1 ZNF629 CAGE1 DMRTA2 SPTBN4 IFT122 MCRIP2 AFF3 PIAS4 ARHGAP27P1 DRD1 TRIL PPIF MTIF3 PRAG1 CSMD3 YIPF6 FRMD4A NUFIP1
ARMC9 ANKRD33B PIK3R4 LNP1 PTGES SVIP MIR548F3 KCNJ16 SETD7 GNA15 SH2B2 ST3GAL4 CHEK1 TMEM40 TGIF1 ID4 HPS6 CEP162 ECT2L ANKRD2 RAB42 BIRC7 IFFO2 ERGIC1 SRPX
UACA ASS1 SNHG32 PAOX TXNDC15 BCAN ZBTB20 GXYLT2 CDH4 RNF144A CCL24 TMEM14EP MYL7 DNPH1
